Gene signatures from one study
Organism: Homo sapiens
Source: MSigDB 2026.2.Hs, chemical and genetic perturbations
Publication: Shiraishi K et al., PMID 16862184

Promyelocytic leukemia zinc-finger (PLZF) is a transcriptional repressor and tumor suppressor. PLZF is expressed in melanocytes but not in melanoma cells, and recovery of PLZF expression markedly suppresses melanoma cell growth. Several target genes regulated by PLZF have been identified, but the precise function of PLZF remains uncertain. Here, we searched for candidate target genes of PLZF by DNA microarray analysis. Pre-B-cell leukemia transcription factor 1 (Pbx1) was one of the prominently suppressed genes. Pbx1 was highly expressed in melanoma cells, and its expression was reduced by transduction with the PLZF gene. Moreover, the growth suppression mediated by PLZF was reversed by enforced expression of Pbx1. Knockdown of Pbx1 by specific small interfering RNAs suppressed melanoma cell growth. We also found that Pbx1 binds HoxB7. Reverse transcription-polymerase chain reaction analysis demonstrated that repression of Pbx1 by PLZF reduces the expression of HoxB7 target genes, including tumor-associated neoangiogenesis factors such as basic fibroblast growth factor, angiopoietin-2 and matrix metalloprotease 9. These findings suggest that deregulation of Pbx1 expression owing to loss of PLZF expression contributes to the progression and/or pathogenesis of melanoma.

SHIRAISHI_PLZF_TARGETS_DN
Genes down-regulated in A375 and 397 cells (melanoma) by forced expression of PLZF off adenovirus vector. Source: Table 1.
9 genes: ARHGDIG, SERPINH1, CALB1, PBX1, CACNG7, TMEM107, CHRNA10, RGS6, NET1

SHIRAISHI_PLZF_TARGETS_UP
Genes up-regulated in A375 and 397 cells (melanoma) by forced expression of PLZF off adenovirus vector. Source: Table 1.
10 genes: NFS1, OAS3, CIRSR, PRICKLE3, PNKP, FEZ1, KLF9, PHLDA2, OSMR, ZBTB32
